# response to thyroid hormone

Organism: Gallus gallus
Source: Gene Ontology annotations
Aspect: biological process
Evidence codes: IDA direct assay

A change in state or activity of a cell or an organism (in terms of movement, secretion, enzyme production, gene expression, etc.) as a result of a thyroid hormone stimulus.

Genes annotated directly (1):
- ACACA (acetyl-CoA carboxylase alpha): involved in, IDA PMID:11027684

Further genes annotated to more specific terms (6):
MED1 MED1L CTSB RDX CTSH BRD8

Identifier: GO:0097066
Synonyms: response to thyroid hormone stimulus
Parent terms: is a response to hormone
Child terms with annotated genes: cellular response to thyroid hormone stimulus (6)
